Organism: Rattus norvegicus
Source: Gene Ontology annotations
Aspect: cellular component
Evidence codes: IBA biological aspect of ancestor; IEA electronic annotation; IMP mutant phenotype; ISO sequence orthology; ISS sequence or structural similarity

Genes annotated directly (9):
- Cacng1: part of, IEA
- Cacng6: part of, IEA
- Kcnj13: part of, ISO
- Kcnq1: part of, ISO
- Lrrc8a (leucine rich repeat containing 8 VRAC subunit A): part of, ISS; IBA; IEA; ISO
- Lrrc8b (leucine rich repeat containing 8 VRAC subunit B): part of, IBA; IEA; ISO
- Lrrc8c (leucine rich repeat containing 8 VRAC subunit C): part of, IMP PMID:28833202; ISS; IBA; IEA; 1 more
- Lrrc8d (leucine rich repeat containing 8 VRAC subunit D): part of, IMP PMID:28833202; ISS; IBA; ISO
- Lrrc8e (leucine rich repeat containing 8 VRAC subunit E): part of, ISS; IBA; IEA; ISO

Further genes annotated to more specific terms (277):
Kcnk2, Kcnh1, Kcnip3, Catsper1, Kcna2, Kcna4, Hspa2, Kcnj11, mt-Atp6, Olfm2, Trpc1, Kcna1, Cnih3, Kcnj2, Clcn7, Kcna3, Trpv5, Atp5mc1, Dlg2, Cngb3, Kcnj9, Hcn2, Atp5mc2, Kcnd2, Atp5f1b,
ENSRNOG00000066493, Glra3, Nrn1, Lrrtm4, Scn5a, Scn11a, Dlg3, Catsperg, Kcns1, Trpc5, Kcng1, Cacna2d3, Hcn3, Pde4d, Cacna1b, Fkbp1b, Chrna3, Scn1b, Kcnc1, Scn3a, mt-Atp8, Cacna1d, Cacng8, Cnga4, Atp5po,
Sacm1l, Atp5mk, Grin3b, Chrnb4, Chrna5, Cnga1, Trpc3, Sestd1, Scn8a, Ccdc51, Gabrb3, Kcnh2, Ryr1, Kcns2, Kcnj8, Atp5me, Lrrc26, Cpt1c, Kcne5, Kcnip1, Ptk2b, Kcna7, Ostm1, Scn4b, Kcnv2,
Cnga3, Kcnmb4, Kcng4, Chrna9, Pkd1l1, Chrnb3, Kcnk1, Scnn1g, Catspert, Cacna1h, Cnga2, Trpv6, Atp5mc1l1, Scn4a, Grin2c, Calm3, Lrg1, Ryr2, Kcnma1, Cacna1c, Scn9a, Htr3a, Chrnb2, Kcne2, Kcne4,
Catsperd, Cacng7, Shisa6, Chrna2, Kcnab2, Lrrc55, Gria1, Stx1a, Kcnab3, Unc79, Unc80, Catspere, Trpc2, Cacna2d2, Cacna1a, Stxbp5, Cacng4, Taf3, Catsper4, Vwc2l, Chrnd, Grin3a, Kcng2, Slco6c1, Kcnmb2,
Nalf1, Lrrc38, Kcnj3, Catsperh, Atp5mj, Nalcn, Kcnq3, Glrb, LOC100361879, Gabra4, Kcnb2, Atp5mc3, Ptpa, Trpm4, Cacna1i, Atp5mg, Cntnap2, Catsperz, Catsperb, Scnn1b, Trpc4, Abhd6, Atp5f1c, Amigo1, Kcnmb3,
Calm2, Kcnip4, Cacng2, Cacna1g, Eps8, Kcnd3, Mcub, Cacnb3, Chrna1, Abcc9, Kcnf1, Olfm3, Grik4, Dpp10, Trpc7, Porcn, Mcu, Atp5pd, Ano6, Micu2, Shisa9, Gria4, Grin2a, Abcc8, Olfm1,
Slc5a3, Kcna6, Pde4b, Best2, Lrrc52, Efcab9, Cacnb4, Xndc1n, Kcnj5, Grin1, Pkd1l3, Kcns3, Atp5f1a, Chrna10, Kcne3, Cacna1s, Chrna6, Cacng5, Pkd1, Cacng3, Gria2, Kcna5, Chrna4, Cacna1f, Kcnh5,
Kcne1, Kcnc2, Hcn4, Cacna2d1, Kcng3, Cacna1e, Vwc2, Kcnq2, Kcnk4, Dlg4, Grin2d, Chrnb1, Grid2, Cacnb2, Atp5pb, Best1, Cachd1, Cnih2, Grik3, Snap25, Chrna7, Atp5mc2l2, Kcnmb1, Kcnv1, Kcnd1,
Atp5mf, Kcnb1, Glra1, Calm1, Scn2a, Scnn1a, Chrne, Abhd12, Stac3, Kcnip2, Scn10a, Atp5pf, Kcnj6, Cttn, Grid1, Scn3b, Gabrg2, Scn1a, Scn2b, Micu3, Fkbp1a, Hcn1, Abcb8, Catsper3, Trdn,
Grin2b, Kcnab1, Kcnc3, Akap6, Catsper2, ENSRNOG00000066253, Chrng, Micu1, Cngb1, Pex5l, Cacnb1, Kcna10, Grik2, Kcnq5, Dpp6, Pkd2l1, Atp5f1e, Grik1, Gria3, Cacna2d4, Atp5mc2l1, Akap9, Kcnc4, Grik5, Htr3b,
Vamp2, Atp5f1d

GO term: monoatomic ion channel complex
A protein complex that spans a membrane and forms a water-filled channel across the phospholipid bilayer allowing selective monoatomic ion transport down its electrochemical gradient.
Identifier: GO:0034702
Parent terms: is a transmembrane transporter complex
Child terms with annotated genes: acetylcholine-gated channel complex (17); ionotropic glutamate receptor complex (44); cation channel complex (219); chloride channel complex (11)
